GO term: negative regulation of synapse assembly
Species: Homo sapiens
Database: Gene Ontology annotations
Description: Any process that stops, prevents, or reduces the frequency, rate or extent of synapse assembly, the aggregation, arrangement and bonding together of a set of components to form a synapse.
Identifier: GO:0051964
Synonyms: down regulation of synapse assembly; down-regulation of synapse assembly; downregulation of synapse assembly; negative regulation of synapse biogenesis; negative regulation of synaptogenesis
Parent terms: is a negative regulation of nervous system development; is a regulation of synapse assembly; is a negative regulation of cell junction assembly; is a negative regulation of synapse organization
Regulates: negatively regulates synapse assembly
Child terms with annotated genes: negative regulation of excitatory synapse assembly (2); negative regulation of presynapse assembly (1); negative regulation of inhibitory synapse assembly (1)
Aspect: biological process
Evidence codes: IEA electronic annotation; ISS sequence or structural similarity

Genes annotated directly (6):
- EPHA7 (EPH receptor A7): involved in, IEA
- NEGR1 (neuronal growth regulator 1): involved in, IEA
- ROBO2 (roundabout guidance receptor 2): involved in, ISS
- SLIT1 (slit guidance ligand 1): involved in, ISS
- TLR2 (toll like receptor 2): involved in, ISS (occurs in brain)
- WNT5A (Wnt family member 5A): involved in, IEA

Further genes annotated to more specific terms (4):
- CBLN1 (cerebellin 1 precursor)
- CLSTN3 (calsyntenin 3)
- DKK1 (dickkopf Wnt signaling pathway inhibitor 1)
- PTPN13 (protein tyrosine phosphatase non-receptor type 13)
